# stressor

Organism: Homo sapiens
Source: Harmonizome dataset GeneRIF Biological Term Annotations
Set type: biological term
Association: gene-biological term associations from literature-supported statements describing functions of genes
Measurement: association by literature curation

Genes (21):
- HSF1 (heat shock transcription factor 1)
- LRRK2 (leucine rich repeat kinase 2)
- AS3MT (arsenite methyltransferase)
- FKBP5 (FKBP prolyl isomerase 5)
- HSD11B1 (hydroxysteroid 11-beta dehydrogenase 1)
- POMC (proopiomelanocortin)
- CRYAB (crystallin alpha B)
- SLC6A4 (solute carrier family 6 member 4)
- BDNF (brain derived neurotrophic factor)
- AVP (arginine vasopressin)
- CRHR2 (corticotropin releasing hormone receptor 2)
- HSPD1 (heat shock protein family D (Hsp60) member 1)
- MAPK3 (mitogen-activated protein kinase 3)
- APP (amyloid beta precursor protein)
- NR3C2 (nuclear receptor subfamily 3 group C member 2)
- GSK3B (glycogen synthase kinase 3 beta)
- CRHR1 (corticotropin releasing hormone receptor 1)
- HSPA1A (heat shock protein family A (Hsp70) member 1A)
- TERT (telomerase reverse transcriptase)
- MAOA (monoamine oxidase A)
- OXTR (oxytocin receptor)
